Organism: Mus musculus
Source: Alliance of Genome Resources disease annotations
Evidence codes: IEA electronic annotation

Associated genes (19):
- Ctnna3 (catenin alpha 3): implicated via orthology, IEA based on CTNNA3 (Hsa)
- Gc (vitamin D binding protein): marker via orthology, IEA based on GC (Hsa)
- H2-D1 (histocompatibility 2, D region locus 1): implicated via orthology, IEA based on HLA-B (Hsa), HLA-E (Hsa)
- H2-K1 (histocompatibility 2, K1, K region): implicated via orthology, IEA based on HLA-B (Hsa), HLA-E (Hsa)
- H2-L (histocompatibility 2, D region locus L): implicated via orthology, IEA based on HLA-B (Hsa), HLA-E (Hsa)
- H2-M10.1 (histocompatibility 2, M region locus 10.1): implicated via orthology, IEA based on HLA-B (Hsa)
- H2-M10.2 (histocompatibility 2, M region locus 10.2): implicated via orthology, IEA based on HLA-B (Hsa)
- H2-M10.4 (histocompatibility 2, M region locus 10.4): implicated via orthology, IEA based on HLA-B (Hsa)
- H2-M2 (histocompatibility 2, M region locus 2): implicated via orthology, IEA based on HLA-B (Hsa)
- H2-M3 (histocompatibility 2, M region locus 3): implicated via orthology, IEA based on HLA-B (Hsa)
- H2-Oa (histocompatibility 2, O region alpha locus): implicated via orthology, IEA based on HLA-DOA (Hsa)
- H2-Q1 (histocompatibility 2, Q region locus 1): implicated via orthology, IEA based on HLA-B (Hsa), HLA-E (Hsa)
- H2-Q10 (histocompatibility 2, Q region locus 10): implicated via orthology, IEA based on HLA-B (Hsa), HLA-E (Hsa)
- H2-Q2 (histocompatibility 2, Q region locus 2): implicated via orthology, IEA based on HLA-B (Hsa), HLA-E (Hsa)
- H2-Q4 (histocompatibility 2, Q region locus 4): implicated via orthology, IEA based on HLA-B (Hsa), HLA-E (Hsa)
- H2-Q6 (histocompatibility 2, Q region locus 6): implicated via orthology, IEA based on HLA-B (Hsa), HLA-E (Hsa)
- H2-Q7 (histocompatibility 2, Q region locus 7): implicated via orthology, IEA based on HLA-B (Hsa), HLA-E (Hsa)
- H2-Q8 (histocompatibility 2, Q region locus 8): implicated via orthology, IEA based on HLA-B (Hsa), HLA-E (Hsa)
- H2-T23 (histocompatibility 2, T region locus 23): implicated via orthology, IEA based on HLA-B (Hsa), HLA-E (Hsa)

Disease: occupational asthma
An environmental induced asthma that is characterized by a variable airflow limitation due to exposure to inhaled irritants in the workplace.
Identifier: DOID:0080820
Synonyms: occupational asthmas
Parent terms: is a environmentally induced asthma; is a Occupational Diseases
